# mmu-miR-1949

Organism: Mus musculus
Source: DIANA-TarBase v9

Targets supported by HITS-CLIP (2):
Tmem123 Rbm15
